Synaptic Vesicle Clustering (GO:0097091) BP
Homo sapiens, Enrichr library SynGO 2024

Set type: genes with a curated synaptic location or function
Resource: https://www.syngoportal.org/

Genes (9):
ABI1 ABI2 BSN CTBP1 CTNNB1 DOCK1 PCLO SYN2 SYN3
